# regulation of phosphorus metabolic process

Organism: Mus musculus
Source: miEAA, miRPathDB GO Biological process mature

microRNAs (3):
- mmu-miR-151-5p
- mmu-miR-1948-3p
- mmu-miR-2861
